Organism: Homo sapiens
Source: Rat Genome Database disease ontology annotations
Evidence codes: EXP inferred from experiment; IAGP association of genotype and phenotype; IEP expression pattern

Genes annotated directly (31):
- DDC (dopa decarboxylase): IAGP from ClinVar PMID:25001633
- C1QA (complement C1q A chain): EXP from CTD PMID:8840296
- TNFRSF13B (TNF receptor superfamily member 13B): IAGP from ClinVar PMID:16007086
- OTOG (otogelin): IAGP from ClinVar PMID:23122587
- IKBKG (inhibitor of nuclear factor kappa B kinase regulatory subunit gamma): IAGP from ClinVar PMID:25741868
- IL1RN (interleukin 1 receptor antagonist): EXP from CTD PMID:16096327
- RBCK1 (RANBP2-type and C3HC4-type zinc finger containing 1): IAGP from ClinVar PMID:25741868
- IL21R (interleukin 21 receptor): IAGP from ClinVar PMID:22235133
- RHOG (ras homolog family member G): IAGP from ClinVar PMID:9614181
- CDC42 (cell division cycle 42): IAGP from ClinVar PMID:25741868
- TSC1 (TSC complex subunit 1): IAGP from ClinVar PMID:25741868
- ANKRD11 (ankyrin repeat domain 11): IAGP from ClinVar
- MYO15A (myosin XVA): IAGP from ClinVar PMID:15654330; IAGP from ClinVar PMID:24033266
- HLA-B (major histocompatibility complex, class I, B): EXP from CTD PMID:20485159
- SCN9A (sodium voltage-gated channel alpha subunit 9): IAGP from ClinVar PMID:19763161
- SHANK3 (SH3 and multiple ankyrin repeat domains 3): IAGP from ClinVar
- IQGAP1 (IQ motif containing GTPase activating protein 1): IAGP from ClinVar PMID:25741868
- SETBP1 (SET binding protein 1): IAGP from ClinVar
- LBP (lipopolysaccharide binding protein): EXP from CTD PMID:34142820
- NLRP3 (NLR family pyrin domain containing 3): IAGP from ClinVar PMID:11992256
- POMP (proteasome maturation protein): IAGP from ClinVar PMID:25741868
- DNASE1L3 (deoxyribonuclease 1L3): IAGP from ClinVar PMID:25741868
- VWF (von Willebrand factor): EXP from CTD PMID:34142820
- KCND3 (potassium voltage-gated channel subfamily D member 3): IAGP from ClinVar PMID:25741868
- CCR6 (C-C motif chemokine receptor 6): IEP PMID:18384452
- SPTAN1 (spectrin alpha, non-erythrocytic 1): IAGP from ClinVar PMID:28492532
- MVK (mevalonate kinase): EXP from CTD PMID:10369261
- CCL20 (C-C motif chemokine ligand 20): IEP PMID:18384452
- TRPS1 (transcriptional repressor GATA binding 1): IAGP from ClinVar PMID:11112658
- ALDH3A2 (aldehyde dehydrogenase 3 family member A2): IAGP from ClinVar PMID:10577908
- CFTR (CF transmembrane conductance regulator): IAGP from ClinVar PMID:12007216

Further genes annotated to more specific terms (1):
- CDKN2B (cyclin dependent kinase inhibitor 2B)

Disease: exanthem
A skin disease that is characterized by a rash that results from a variety of causes including bacteria, viruses, toxins, drugs and autoimmune disorders.
Identifier: DOID:0050486
Synonyms: exanthema; rash; skin rash
Parent terms: is a skin disease
Child terms with annotated genes: viral exanthem (1)
